# Primary Intraosseous Vascular Malformation

Organism: Homo sapiens
Source: Rat Genome Database disease ontology annotations
Evidence codes: EXP inferred from experiment; IAGP association of genotype and phenotype

Genes annotated directly (1):
- ELMO2 (engulfment and cell motility 2): EXP from CTD; IAGP from ClinVar; IAGP from OMIM; 2 more

Identifier: DOID:9007873
Synonyms: ELMO2-RELATED CONDITION; intraosseous hemangioma; PRIMARY INTRAOSSEOUS VENOUS MALFORMATION; Vascular Malformation Osseous; VMOS; VMPI
Parent terms: is a Vascular Malformations
